deep fiber
Homo sapiens, Harmonizome dataset COMPARTMENTS Text-mining Protein Localization Evidence Scores

Inward projections of the cytoskeletal structures of the oral apparatus, which form a fiber that extends past the cytostome into the cytoplasm. (Gene Ontology, GO_0032123)

Set type: cellular component
Association: protein-cellular component associations from automated text-mining of biomedical literature
Measurement: association by text-mining

Genes (15):
- WWC2 (WW and C2 domain containing 2)
- ELL (elongation factor for RNA polymerase II)
- DNASE2 (deoxyribonuclease 2, lysosomal)
- TP63 (tumor protein p63)
- BBS2 (Bardet-Biedl syndrome 2)
- PLS1 (plastin 1)
- GABBR1 (gamma-aminobutyric acid type B receptor subunit 1)
- TUBA1A (tubulin alpha 1a)
- CRYZ (crystallin zeta)
- NOTCH1 (notch receptor 1)
- MYH6 (myosin heavy chain 6)
- PTPA (protein phosphatase 2 phosphatase activator)
- CD68 (CD68 molecule)
- NPS (neuropeptide S)
- ACHE (acetylcholinesterase (Yt blood group))
